# PD084531

Organism: Homo sapiens
Source: Probes & Drugs

Targets (4):
- PIK3CG (phosphatidylinositol-4,5-bisphosphate 3-kinase catalytic subunit gamma): biochemical pActivity 5.77
- PIK3CA (phosphatidylinositol-4,5-bisphosphate 3-kinase catalytic subunit alpha): biochemical pActivity 6.3
- MTOR (mechanistic target of rapamycin kinase): cellular pActivity 9.22
- ATR (ATR checkpoint kinase): biochemical pActivity 4.38
